Organism: Homo sapiens
Source: Harmonizome dataset Reactome Pathways
Set type: pathway
Association: protein-pathway associations from curated pathways
Measurement: association by literature curation

Genes (17):
GRIA4, GRIN2A, CAMK2D, GRIA2, GRIN2C, GRIN2D, NEFL, GRIN2B, CAMK2G, CAMK2A, DLG4, GRIA3, ACTN2, AKAP9, GRIN1, CAMK2B, GRIA1

Gene list: Unblocking of NMDA receptor, glutamate binding and activation
Link: http://www.reactome.org/PathwayBrowser/#/R-HSA-438066
